Transcription factor: Tead1 (TEA domain family member 1) (part 3 of 3)
Species: Mus musculus
Database: UniBind robust binding sites
Method: ChIP-seq peaks with a well-placed motif match, within 1000 bases of a transcription start site; from most of the collection's experiments

Genes with a site, most supported first, continued:
Ube2j1, 4933421O10Rik, Rngtt, Gm11934, Akirin2, Rars2, Orc3, Mob3b, Aptx, Dnaja1, Mir207, ENSMUSG00000056412, ENSMUSG00000094959, ENSMUSG00000095871, Mir5123, Bag1, Chmp5, Gm24837, Dcaf12, Kif24, Nudt2, Dnajb5, Fancg, Atosb, ENSMUSG00000096974,
Rusc2, Sit1, Ccdc107, Rmrp, Arhgef39, Tln1, Creb3, Gba2, Rgp1, Hint2, Hrct1, Or13c7d, Glipr2, Gne, Gm12493, Grhpr, ENSMUSG00000093185, Trmo, Col15a1, Tgfbr1, Alg2, Sec61b, Nr4a3, Stx17, Cavin4,
Zfp189, Mrpl50, Rnf20, Rad23b, ENSMUSG00000082613, Gm12530, Pakap, Svep1, Lpar1, Ptbp3, ENSMUSG00000046145, Hsdl2, Inip, Slc31a1, Fkbp15, Alad, Rgs3, Gm11216, Cdk5rap2, Ccdc171, Rraga, Haus6, Mllt3, Gm12631, Focad,
Klhl9, Gm26566, ENSMUSG00000054351, Gm49891, Mtap, Gm12607, Plaa, Junos, Usp1, Alg6, Itgb3bp, Jak1, Leprot, Pde4b, Dynlt5, Mier1, Dnai4, Prkaa2, Pars2, Gm12746, Ssbp3, Ndc1, Magoh, Cpt2, Coa7,
Orc1, Prpf38a, Zfyve9, Txndc12, Btf3l4, Kti12, 8030443G20Rik, Faf1, Spata6, Pdzk1ip1, Mast2, Tmem69, Gpbp1l1, Ccdc17, C530005A16Rik, Akr1a1, Prdx1, Tesk2, Mutyh, Toe1, Urod, Dynlt4, Btbd19, ENSMUSG00000070834, ENSMUSG00000094405,
ENSMUSG00000096280, Tmem53, Armh1, Dmap1, Dph2, Ipo13, Artn, Cdc20, Svbp, Cldn19, Ppcs, Zmynd12, Foxj3, Frg2f1, Ctps1, Nfyc, Exo5, Cap1, Trit1, Ppie, Macf1, Ndufs5, Akirin1, Utp11, Mir698,
Gm12915, Meaf6, Gm12932, Mrps15, Eva1b, Gm25323, Thrap3, Trappc3, Clspn, AU040320, Ncdn, Zmym4, Zmym6, Gja4, Yars1, S100pbp, Rbbp4, Zbtb8os, Tmem234, Eif3i, Ccdc28b, Txlna, Col16a1, ENSMUSG00000085517, Pef1,
Tinagl1, Fabp3, ENSMUSG00000073752, Laptm5, Srsf4, Epb41, ENSMUSG00000070717, ENSMUSG00000077323, Gm28872, Snora44, Snora16a, Snhg12, ENSMUSG00000105911, Rcc1, Snora73a, Snora73b, Snhg3, Gm17300, Dnajc8, Stx12, Gm13033, Ahdc1, Tmem222, Tent5b, ENSMUSG00000086850,
Nudc, Gpn2, Arid1a, Rps6ka1, Hmgn2, Pafah2, Stmn1, ENSMUSG00000092812, Mtfr1l, Maco1, Syf2, Runx3, ENSMUSG00000086884, Gm13006, Fuca1, Hmgcl, Gale, ENSMUSG00000059291, Gm13009, Id3, Asap3, ENSMUSG00000066178, Luzp1, ENSMUSG00000101493, Usp48,
Ece1, Tmco4, Capzb, Mrto4, Emc1, Ubr4, Iffo2, Crocc, Fbxo42, Cplane2, ENSMUSG00000085395, Epha2, Gm13074, Spen, Fblim1, Ddi2, Dnajc16, Pramel12, Vps13d, Zfp984, Gm20707, Zfp933, Miip, Fv1, Mthfr,
Exosc10, Tardbp, Dffa, Pik3cd, Tmem201, H6pd, Gpr157, Eno1, Park7, Tnfrsf9, Per3, Phf13, Acot7, Kcnab2, Nphp4, A430005L14Rik, Dffb, Cep104, Ski, Faap20, Nadk, Slc35e2, Mmp23, Ccnl2, Acap3,
Pusl1, Gm16008, 9430015G10Rik, Agrn, Plekhn1, Noc2l, Fam133b, Gm43017, Pex1, Rbm48, Cldn12, Gtpbp10, Steap1, Sri, Dbf4, Slc25a40, Rundc3b, Crot, ENSMUSG00000099209, Gm37153, Dmtf1, Phtf2, Tmem60, Gsap, Armc10,
Fbxl13, Napepld, Pmpcb, ENSMUSG00000098903, ENSMUSG00000106269, Gm43058, Snhg26, Hycc1, Abcb8, Cdk5, Chpf2, Smarcd3, Nub1, Rheb, Prkag2os1, Prkag2, Galntl5, Galnt11, ENSMUSG00000054116, 1700096K18Rik, Xrcc2, Gm43611, Rbm33, Nom1, ENSMUSG00000093875,
Gm42450, Selenoi, Slc35f6, Mir5625, Cenpa, Tmem214, Gm43808, Ost4, Slc5a6, Atraid, Slc30a3, ENSMUSG00000101678, Gtf3c2, Eif2b4, Snx17, Nrbp1, Gm9970, Ift172, Gpn1, ENSMUSG00000107142, Gm43660, Mrpl33, Rbks, Babam2, Gm10463,
Ppp1cb, Gm43852, ENSMUSG00000081618, Maea, Tmem129, Tacc3, Nelfa, Mxd4, Rnf4, Fam193a, Tnip2, Msantd1, Grpel1, 2210406O10Rik, Tbc1d14, Wfs1, Evc2, Gm43762, Stx18, Slc2a9, Bod1l, Cpeb2, Fbxl5, Gm43184, Gm43183,
Tapt1, Gm42984, Mir6417, Gm43176, Dhx15, 9230114K14Rik, ENSMUSG00000077696, Pgcka1, Tbc1d1, C030018K13Rik, Gm3716, Tlr6, Klhl5, Wdr19, Lias, Rpl9, Ugdh, Smim14, Gm43552, ENSMUSG00000107195, Gm42725, Gm43004, Rhoh, Rbm47, Gm26725,
Gm43279, Atp8a1, Gm5108, Atp10d, Nfxl1, Usp46, Snora26, Dancr, Gm43416, Rasl11b, Scfd2, Pdgfra, Gm42802, Clock, Gm7467, Ppat, Paics, Rest, Gm34648, Gm42761, Ythdc1, Utp3, Cox18, Cxcl1, Rchy1,
Thap6, Nup54, 2010109A12Rik, Ccni, Ccng2, Anxa3, ENSMUSG00000045238, Prkg2, ENSMUSG00000089062, Hnrnpd, Enoph1, 5430416N02Rik, ENSMUSG00000098711, ENSMUSG00000098793, Gm42690, Lin54, ENSMUSG00000088742, Cops4, ENSMUSG00000087786, Plac8, Coq2, Abraxas1, Gm43514, Arhgap24, Slc10a6,
Aff1, Nudt9, Gm43545, Dmp1, Spp1, Gm42793, Pkd2, Gbp9, Lrrc8b, Zfp644, Gm28039, Cdc7, Gm22557, Btbd8, Gm43592, Mtf2, Ccdc18, Tmed5, Dr1, Ankle2, ENSMUSG00000104970, Fbrsl1, Gm42596, Ulk1, Chek2,
Hscb, Ttc28, Pitpnb, ENSMUSG00000099219, Gm27680, Mn1, Gm42489, Tpst2, 2900026A02Rik, Ficd, Alkbh2, Myo1h, Ankrd13a, 4930515G01Rik, Gm57857, ENSMUSG00000086054, Hnf1aos2, Mlec, Cabp1, Rnf10, Dynll1, ENSMUSG00000086368, Sirt4, ENSMUSG00000081282, Rplp0,
Cit, Prkab1, Fbxo21, ENSMUSG00000088085, Ddx54, Rita1, Oas1c, Oas1b, Ptpn11, Hectd4, Mapkapk5, Adam1a, Gm42878, Aldh2, Gm42879, Vps29, Rad9b, Fam216a, Gpn3, Anapc7, Atp2a2, P2rx7, P2rx4, Camkk2, Gm43684,
Kdm2b, A930024E05Rik, Gm43412, Tmem120b, Rhof, Setd1b, AI480526, ENSMUSG00000087336, Zcchc8, Kntc1, Rsrc2, Hip1r, Mphosph9, Mtrfr, Kmt5a, Rilpl2, Snrnp35, Tctn2, Atp6v0a2, Ncor2, Scarb1, Nipsnap2, Psph, Nupr2, Crcp,
Asl, Tpst1, Abhd11, Tbl2, Bcl7b, Gm43091, Hspb1, Ssc4d, Gm15701, Mir7035, Lrwd1, Alkbh4, Orai2, Cux1, Myl10, Plod3, Znhit1, Vgf, Gm43012, Pop7, 9130604C24Rik, Epo, Gnb2, ENSMUSG00000090873, Tfr2,
Mospd3, ENSMUSG00000105408, ENSMUSG00000029720, Fbxo24, Lrch4, Mepce, Zcwpw1, Zscan21, Ap4m1, Mcm7, Gpc2, Stag3, Gm43720, Zfp68, Gm42815, Mad1l1, Snx8, Grifin, Lfng, Gm43703, Iqce, Ap5z1, Actb, Gm43378, ENSMUSG00000105714,
Gm43397, Gm43398, Gm42502, Fam220a, Smim10l3, Aimp2, ENSMUSG00000079109, Bri3, Arpc1b, Pdap1, Bud31, Zkscan5, Cdk8, Rpl21, Rasl11a, Gtf3a, Lnx2, Polr1d, Flt3, Pan3, Gm43460, Katnal1, 8430423G03Rik, Gm50627, Gm42791,
5930430L01Rik, Gm15408, Gm15411, Uspl1, Mm2pr, Gm43332, ENSMUSG00000107271, Gm20488, Gm43150, Hsph1, Brca2, Stard13, ENSMUSG00000097321, Gm43129, Samd9l, Bet1, Gm44424, Pon2, Gm20619, Sem1, Mios, Rpa3, Umad1, Gm45062, Coxfa4,
Tmem106b, Smim30, 1110019D14Rik, Gm4876, St7, ENSMUSG00000098525, ENSMUSG00000098567, ENSMUSG00000098874, Gm42852, Gm26738, Lsm8, ENSMUSG00000106874, Ing3, Cped1, Asb15, Pot1a, Gcc1, Arf5, Snd1, Hilpda, Calu, Flnc, Atp6v1f, Tnpo3, Smo,
Ahcyl2, Strip2, Rncr4, Ube2h, 1700095J07Rik, Zc3hc1, Klhdc10, ENSMUSG00000098260, ENSMUSG00000099073, Gm44296, Lncpint, Gm13844, Mkln1, Mkln1os, Gm42895, Exoc4, Gm1401, Gm43164, Lrguk, Slc35b4, Akr1b1, Gm14547, Agbl3, Cnot4, Fam180a,
Trim24, Zc3hav1l, Kdm7a, Gm49041, Ssbp1, Or9a4, Trbv1, Gm38276, Gm38294, Trbv3, ENSMUSG00000102622, Trbv10, Trbv12-1, Trbv31, Ephb6, Fam131b, Zyx, Gm44284, Tas2r126, Tpk1, Cul1, Ezh2, Rny3, Zfp282, Zfp212,
Gm53041, Repin1, Gm44965, Gimap9, Gimap1, Gm28053, ENSMUSG00000044867, Gpnmb, Tra2a, Ccdc126, Pals2, Gm32479, Gm6559, Skap2, Gm44077, Gm15050, Tax1bp1, Gm43966, Creb5, Scrn1, Mturn, Gm28402, Ggct, Mindy4, Avl9,
Fkbp9, Nt5c3, Vmn1r4, Ppm1k, Herc6, Pyurf, Tigd2, Smarcad1, Mad2l1, A430010J10Rik, Igkv17-127, Igkv9-123, Igkv9-120, Igkv11-114, Igkv15-103, Igkv19-93, Igkv4-72, Igkv4-69, Igkv4-68, Igkv4-63, Igkv4-62, Igkv4-54, Igkv4-51, Igkv6-32, Igkv8-21,
Igkv8-16, Igkv3-10, Krcc1, Mir8112, Rmnd5a, Usp39, 0610030E20Rik, Rnf181, Vamp8, Mat2a, Particl, Retsat, Elmod3, Tmsb10, Hk2, Loxl3, Dok1, Pcgf1, ENSMUSG00000079511, Ccdc142, Mogs, Wbp1, Gm44287, Ino80b, 1700003E16Rik,
Wdr54, Dctn1, Mob1a, Stambp, Nagk, Paip2b, Zfp638, Gm15475, Spr, Sfxn5, Tia1, A430078I02Rik, ENSMUSG00000101655, Gm28720, Gm43936, Pcbp1, 1600020E01Rik, Nfu1, Gfpt1, Gm44417, Aplf, E230015B07Rik, Isy1, Copg1, Hmces,
Gm26636, Rab7, Gata2, Sec61a1, Gm44430, Abtb1, Gm15612, Mcm2, Tpra1, Gm26811, Gm44207, Chchd6, Cfap100, Klf15, Iqsec1, Gm44105, Hdac11, ENSMUSG00000097693, 1810044D09Rik, Chchd4, Tmem43, Xpc, Lsm3, Gm45217, Slc6a6,
Nr2c2, ENSMUSG00000097462, ENSMUSG00000045095, Kbtbd8, ENSMUSG00000085413, Suclg2, Eogt, Gm44065, Tmf1, Foxp1, Gm20696, Eif4e3, Gm23234, Gm44107, ENSMUSG00000107989, Ppp4r2, Il5ra, Setmar, Itpr1, Bhlhe40, Arl8b, ENSMUSG00000100219, Lmcd1, Rad18, Setd5,
Gt(ROSA)26Sor, Mtmr14, Brpf1, Gm43935, Camk1, Tada3, Arpc4, Rpusd3, Emc3, Fancd2, Brk1, Vhl, Irak2, Gm43912, Sec13, Hrh1, Atg7, Tamm41, Tsen2, Mbd4, Plxnd1, ENSMUSG00000092625, Depp1, ENSMUSG00000107434, 6820426E19Rik,
Zfp637, Hnrnpf, Csgalnact2, Bms1, Zfp248, Adipor2, Erc1, Rad52, ENSMUSG00000097831, Ccdc77, Kdm5a, Hdhd5, Gm44260, Gm44148, M6pr, Gm16557, Apobec1, Slc2a3, Gm5112, Necap1, C1ra, C1rb, Lpcat3, Grcc10, Rnu7,
Gm45234, Atn1, Cdca3, Usp5, Ptms, Ing4, Gm44597, ENSMUSG00000107761, Gapdh, ENSMUSG00000030337, Scnn1a, Ccnd2, Parp11, Gm19065, Tulp3, Gm26770, Foxm1, Fkbp4, Gm10069, ENSMUSG00000037827, ENSMUSG00000107946, Clec2f, Gm16186, Gm44000, Clec2d,
2310001H17Rik, Gm47861, Cd69, Clec1b, Magohb, Gm44958, Ybx3, Etv6, Lrp6, Borcs5, Crebl2, Gpr19, 2810454H06Rik, Hebp1, Gm19434, ENSMUSG00000082691, H4c16, Gm43969, H2aj, ENSMUSG00000105415, Wbp11, BC049715, Smco3, Arhgdib, Pde6h,
Strap, Plekha5, Recql, Golt1b, C2cd5, Etnk1, Bcat1, Etfrf1, Dnai7, Gm43909, Bhlhe41, Gm44086, Fgfr1op2, Ints13, Tm7sf3, Med21, Ppfibp1, Ergic2, 4732416N19Rik, Gm15763, Resf1, Myadm, Ndufa3, Cnot3, ENSMUSG00000085039,
Leng1, Gm15929, Tsen34, Mboat7, Leng8, D030047H15Rik, Cdc42ep5, Rdh13, Ppp1r12c, Gm15873, Ppp6r1, Gm44878, Hspbp1, Isoc2b, Gm44983, Zfp865, Gm45069, Zfp78, Zfp954, Gm44697, Zfp418, ENSMUSG00000098900, ENSMUSG00000110105, Zik1, Zfp110,
Zfp128, Zfp324, Zbtb45, Trim28, Chmp2a, Vmn1r85, Bicra, Ccdc9, Zc3h4, Gm45508, Gm45510, Arhgap35, Gm44589, Ap2s1, Prkd2, Calm3, Mill2, Mypop, Dmpk, Six5, Fbxo46, Qpctl, Snrpd2, Vasp, ENSMUSG00000097266,
Fosb, Gm44698, ENSMUSG00000108854, Ercc1, Clasrp, Relb, Tomm40, Cblc, Gm16184, Pvr, ENSMUSG00000090075, Igsf23, Zfp180, Zfp235, Zfp111, Zfp108, Zfp93, Zfp61, Zfp94, Smg9, Zfp428, Irgq, Pinlyp, Xrcc1, Phldb3,
Cd79a, Arhgef1, Gsk3a, Cic, Megf8, Dmac2, Bckdha, Exosc5, Egln2, Rab4b, Sertad3, Sertad1, Prx, ENSMUSG00000087371, Hipk4, Akt2, Zfp780b, Rps16, Zfp36, Gm44710, Gmfg, Samd4b, Fbxo17, Hnrnpl, Gm44702,
Gm44699, Actn4, Sipa1l3, Zfp84, Zfp790, Zfp27, Mir7668, Zfp383, Zfp74, ENSMUSG00000063623, Zfp568, Zfp260, Zfp382, Capns1, 1700020L13Rik, Wdr62, Nfkbid, Kmt2b, Mir3569, Cox6b1, Usf2, Gm17077, Lsr, Fam187b, Mir7050,
Gramd1a, Wtip, Gm12758, ENSMUSG00000086526, Cep89, Faap24, ENSMUSG00000097509, Ccne1, Gm22203, Plekhf1, Gm44573, Gm33989, AI987944, Gm17102, AW146154, Zfp715, Etfb, Etfbl, Cd33, Ctu1, ENSMUSG00000108783, Klk4, Nr1h2, Napsa, Gm18256,
Vrk3, Zfp473, Atf5, ENSMUSG00000074141, Nup62, Akt1s1, Mir707, Pnkp, Fuz, Ap2a1, Gm15545, Prmt1, Rras, Rps11, Pih1d1, Aldh16a1, Cd37, Ppfia3, Mtag2, Gm45619, Snrnp70, Gys1, Ruvbl2, Ftl1, Dbp,
Sphk2, Rpl18, Cyth2, Gm45444, Kdelr1, Nomo1, Tph1, Ldha, Spty2d1, Gm32031, Gm29296, Gas2, Cyfip1, Atp10a, Gm44936, Mir6416, Tars3, Selenos, Gm45081, Chsy1, Lrrk1, Lins1, Lysmd4, 1700112J16Rik, Ttc23,
ENSMUSG00000109021, Gm44808, Rgma, Chd2, Chaserr, AU020206, Klhl25, Agbl1, Mrps11, Mrpl46, Det1, ENSMUSG00000108791, Fanci, Zfp710, Idh2, Ttll13, Vps33b, Prc1, Unc45a, Crtc3, Cpeb1, ENSMUSG00000109401, 2900076A07Rik, Ramac, Tm6sf1,
Gm45014, Gm32850, Gm45056, Stard5, Gm16638, ENSMUSG00000085080, Mesd, Gm49493, ENSMUSG00000109341, Zfand6, Gm44704, Tmem135, Gm44995, Hikeshi, Eed, E230029C05Rik, Gm44860, Picalm, 2310010J17Rik, Crebzf, Tmem126a, Gm44907, Ankrd42, Gm37008, Gm45200,
Gm15416, Gm44633, Alg8, Rsf1, Aamdc, Myo7a, Thap12, ENSMUSG00000086477, ENSMUSG00000109149, Uvrag, Gm45185, Dgat2, Gdpd5, Rps3, Snord15a, Neu3, Pold3, Rab6a, Mrpl48, ENSMUSG00000109171, Fchsd2, Arap1, ENSMUSG00000110301, Clpb, Inppl1,
Lamtor1, Tomt, Pgap2, Rhog, Rrm1, Trim12c, Trim30c, Fhip1b, Gm45885, Gm45667, Cavin3, Rrp8, Ilk, Taf10, Mrpl17, Gm23100, Zfp143, Wee1, Swap70, Sbf2, Rnf141, Irag1, Eif4g2, Zbed5-ps, Usp47,
Parva, Rras2, Sox6, Plekha7, Arl6ip1, Smg1, 4930583K01Rik, Gde1, Crym, Pdzd9, ENSMUSG00000108935, Eef2k, Polr3e, ENSMUSG00000109036, Ubfd1, Ears2, Ndufab1, Rbbp6, ENSMUSG00000108452, Gm45847, Gm45846, Tnrc6a, Nsmce1, Gm17136, Rabep2,
Eif3c, Gm25579, Cln3, Apobr, Sgf29, 2510046G10Rik, Bola2, Slx1b, Aldoa, Ino80e, Hirip3, Taok2, Tmem219, Kctd13, Cdipt, Cdiptos, Mvp, Maz, Gm44939, AI467606, Mylpf, Tbc1d10b, Zfp553, Dctpp1, Sephs2,
Gm44729, Itgal, Zfp768, Zfp688, Zfp689, B130055M24Rik, Prr14, Srcap, 1700008J07Rik, Phkg2, Gm28198, Bcl7c, Mir762, Ctf1, Fbxl19, Setd1a, Hsd3b7, Stx4a, Gm21974, Vkorc1, Bckdk, Kat8, Fus, ENSMUSG00000108626, Sec23ip,
Gm44672, Tacc2, Plekha1, ENSMUSG00000086108, 2310057M21Rik, Hmx2, Chst15, Oat, Fam53b, Mgmt, Bnip3, Stk32c, Pwwp2b, Inpp5a, Mtg1, Bet1l, Ric8a, Gm45785, Hras, Lrrc56, Rassf7, Tmem80, Deaf1, Gatd1, Pidd1,
Cd151, Gm10575, Chid1, Ap2a2, Ctsd, Lsp1, Mrpl23, Cd81, R74862, Tssc4, Nap1l4, Cars1, ENSMUSG00000086828, Mrgpre, Ppfia1, LTO1, Bc1, Ccnd1, Smim38, Tpcn2, Insr, Pnpla6, Fcor, Gm39121, Evi5l,
Snapc2, Cers4, Gm7461, Gm6410, Abhd13, Lig4, ENSMUSG00000084783, Cars2, Rasa3, Cdc16, ENSMUSG00000068631, Tdrp, Erich1, ENSMUSG00000074461, Arhgef10, Gm10060, Gm21769, Alg11, Ckap2, Vps36, Slc25a15, Mrps31, Smim19, Slc20a2, Plat,
Ank1, Golga7, Gm45412, Adam5, Plekha2, ENSMUSG00000110148, Letm2, Erlin2, Plpbp, ENSMUSG00000091154, Eif4ebp1, Rnf122, Tti2, Snord13, Wrn, Purg, Ppp2cb, Gsr, ENSMUSG00000109773, Eri1, Dlc1, ENSMUSG00000085445, Pcm1, Asah1, Frg1,
Gm45458, Helt, Rwdd4a, Trappc11, Ing2, ENSMUSG00000074357, Cdkn2aip, E030037K01Rik, Wwc2, Spcs3, Wdr17, Fbxo8, Cep44, Sap30, Hmgb2, Cbr4, Klhl2, Psd3, Csgalnact1, Lpl, ENSMUSG00000110594, Zfp781a, Zfp964, Gmip, Lpar2,
Tssk6, Gatad2a, Cope, Ddx49, Kxd1, Fkbp8, Ell, Ssbp4, Pgpep1, ENSMUSG00000080058, Gm3336, Pik3r2, ENSMUSG00000100691, Rpl18a, Map1s, Myo9b, Haus8, Use1, Ocel1, Babam1, Ushbp1, Ankle1, Gtpbp3, Bst2, Mvb12a,
Niban3, Jak3, ENSMUSG00000110685, Zfp617, Tpm4, Cherp, Slc35e1, ENSMUSG00000097000, Tmem38a, Smim7, Large1, Tom1, Gm45822, Hmox1, Tmem184c, Slc10a7, Rbmxl1, Mmaa, ENSMUSG00000097174, Gm8079, Otud4, Il15, Noazfp, Gm45449, Dnajb1,
Samd1, Mir8111, Palm3, Rfx1, C330011M18Rik, Dcaf15, Podnl1, Gm26887, Mir27a, Mir24-2, Mir23a, Gm26532, Mir3074-2, Zswim4, Ier2, Gm50464, Gadd45gip1, Rad23a, Gcdh, ENSMUSG00000003812, Prdx2, Rnaseh2a, Thsd8, Hook2, Man2b1,
Mylk3, Dnaja2, Lonp2, Gm27016, Heatr3, ENSMUSG00000055968, Mir7071, Adcy7, Cyld, Chd9, Gm45640, Rpgrip1l, Fto, Gm45427, Gm45289, Crnde, Irx5, Gm30606, Gm15889, Psme3ip1, Rspry1, Cx3cl1, Dok4, Ccdc102a, Kifc3,
Usb1, Zfp319, Slc38a7, Cdh11, Tk2, Cklf, Nae1, Ca7, Ciao2b, Matcap1, ENSMUSG00000110611, Elmo3, Fhod1, Slc9a5, Plekhg4, Ctcf, Agrp, Gm5914, Gfod2, Thap11, Psmb10, Mir7074, Slc12a4, Dpep2, Slc7a6,
Rpl10-ps2, Terf2, Mir7075, Nfat5, Nob1, Wwp2, Txnl4b, Dhx38, Pkd1l3, Ist1, Phlpp2, Gm17344, Cmtr2, Fcsk, St3gal2, Aars1, Rfwd3, Wdr59, Zfp1, Tmem170, Adat1, Mon1b, Nudt7, 1700030J22Rik, Gcsh,
Cmip, Taf1c, Meak7, Gse1, Gm26537, Gm37497, Banp, Gm27011, Snai3, Rnf166, Ctu2, Piezo1, Cdt1, Aprt, Gm15899, Gm45894, Ankrd11, 2810013P06Rik, Spg7, Rpl13, ENSMUSG00000064450, Afg3l1, Ccsap, Galnt2, Arv1,
Ttc13, Fsaf1, Gnpat, Sipa1l2, Coa6, Tarbp1, Gm26397, Tomm20, Gm45746, Itgb1, Zfp1006, Gm11168, Gm10720, Gm10717, Casp12, Dcun1d5, Dync2h1, Mmp13, Tmem123, Gm20416, Yap1, Gm45494, Cep57, Fut4, Mre11a,
Ankrd49, Izumo1r, Panx1, Med17, Smco4, Chordc1, Zfp560, ENSMUSG00000110910, Zfp26, Zfp426, S1pr2, Icam1, Icam4, Icam5, Cdkn2d, Ilf3, Carm1, Ldlr, ENSMUSG00000097155, Prkcsh, Odad3, Ecsit, Acp5, 1810064F22Rik, Zfp809,
Zfp599, Gm39307, Zfp810, Anln, Herpud2, Gm29642, Vps26b, Ncapd3, Nfrkb, Gm31871, Gm47784, St3gal4, 4930581F22Rik, Dcps, Rpusd4, Sir2l1, Cdon, Ddx25, Pus3, Hyls1, Pate2, Chek1, Ei24, Msantd2, Tbrg1,
Vwa5a, Scn3b, Hspa8, Mir100hg, ENSMUSG00000111462, Mir100, Gm48742, Gm35835, Usp2, Cbl, C2cd2l, ENSMUSG00000105072, Slc37a4, Cenatac, ENSMUSG00000060380, Bcl9l, Ddx6, Ift46, Atp5mg, Mir7086, ENSMUSG00000110997, Cep164, Tagln, Pafah1b2, Sik3,
Bud13, Rexo2, Gm5617, Rbm7, Nnmt, Zw10, ENSMUSG00000105991, Pts, Gm47077, Alg9, Gm25558, Sik2, Btg4, ENSMUSG00000032048, Psma4, AY074887, Etfa, Tspan3, Hmg20a, Peak1, Snx33, Imp3, Snupn, ENSMUSG00000074284, Sin3a,
Neil1, Ppcdc, Cox5a, Ulk3, Ubl7, Cd276, Neo1, Arih1, Pkm, Kif23, Glce, Mir5133, Anp32a, Calml4, Smad3, Gm36033, Lctl, Rpl4, Zwilch, Tipin, Rab11a, Dennd4a, Ints14, Dpp8, Igdcc4,
ENSMUSG00000095892, Plekho2, Pif1, Zfp609, Csnk1g1, Trip4, Fbxl22, Aph1c, Gm17098, Mir3109, Mindy2, Gm10642, Gm37663, Gm37023, ENSMUSG00000104432, Tex9, Nedd4, ENSMUSG00000104273, ENSMUSG00000102971, Myo5a, Gnb5, ENSMUSG00000111348, Mapk6, 4933433G15Rik, Leo1,
Tmod3, Tmod2, Lrrc1, ENSMUSG00000099094, Gm47790, Elovl5, C920006O11Rik, LOC118567730, ENSMUSG00000087052, Eef1a1, Col12a1, Irak1bp1, Phip, ENSMUSG00000111774, Hmgn3, Gm29054, Lca5, Tpbg, Snx14, Snhg5, Zfp949, Morf4l1, Plscr1, Dipk2a, Slc9a9,
Gm16262, Gm37805, U2surp, Gm28424, Xrn1, ENSMUSG00000097777, Gk5, Tfdp2, ENSMUSG00000056418, Mrps22, Faim, Armc8, Gm28586, Nck1, Gm47803, Stag1, Pccb, Ppp2r3a, Gm47416, Topbp1, Cdv3, ENSMUSG00000085168, Dusp7, Abhd14b, Abhd14a,
Parp3, Rrp9, Gm28111, Tex264, Cish, Gm17040, Nprl2, Cyb561d2, Rassf1, Hyal2, Gm9917, Naa80, Sema3b, ENSMUSG00000102324, Sema3f, Uba7, Gm20661, Ip6k1, 4930535L15Rik, 4930447F24Rik, Klhdc8b, Ccdc71, Lamb2, Qars1, Dalrd3,
Mir425, Slc25a20, Ip6k2, Slc26a6, Shisa5, ENSMUSG00000025646, Gm7628, Nme6, ENSMUSG00000070282, Cdc25a, Map4, Dhx30, Elp6, Gm42638, Kif9, Klhl18, Nradd, Mlh1, Epm2aip1, Ubp1, Crtap, Cmtm6, Cmtm7, Osbpl10, Stt3b,
Tgfbr2, Azi2, Cmc1, Gm17399, Plcd1, Dlec1, Exog, 4930516B21Rik, Csrnp1, Xirp1, Rpsa, 5830454E08Rik, Ulk4, ENSMUSG00000110863, Trak1, Sec22c, Nktr, Higd1a, ENSMUSG00000111079, Gm26797, Gm47136, Zfp445, Zkscan7, Fyco1, ENSMUSG00000110834,
Gpkow, Otud5, Slc35a2, Hdac6, Rbm3, Rbm3os, Ftsj1, 5730405O15Rik, Usp9x, Ddx3x, Gpr34, Gm14636, Cdk16, Araf, Elk1, Zfp300, Wdr44, Pgrmc1, Steep1, Rnf113a1, Stag2, Zdhhc9, Utp14a, Stk26, Mmgt1,
Rbmx, Cd99l2, Flna, Rpl10, Plxna3, Lage3, ENSMUSG00000015290, Slc10a3, Ikbkg, Fam3a, Dkc1, Gm8522, Vbp1, Prkx, Prrg1, Gk, Pcyt1b, Zfx, Amer1, Asb12, Zc4h2, Las1l, Igbp1, Dlg3, Slc7a3,
Ercc6l, Phka1, Gm14860, Ftx, Abcb7, Atp7a, Pgk1, Gm14857, Brwd3, 2810403D21Rik, Apool, Chm, Cldn34c4, Diaph2, Trmt2b, Armcx1, Tceal8, Rbm41, Prps1, Psmd10, Pak3, Alg13, Hsd17b10, Iqsec2, Kctd12b,
Acot9, Gm15172, Mbtps2, Sh3kbp1, Txlng, Ap1s2, Zrsr2, Pir, Vegfd, Piga, Tceanc, Gm1720, Msl3, Mid1
